Gene set: uterine gland
Species: Homo sapiens
Database: Harmonizome dataset TISSUES Text-mining Tissue Protein Expression Evidence Scores
Description: Simple or branched, tubular gland extending into the lamina propria-submucosa, secreting mucus, lipids, glycogen, protein. (BRENDA Tissue and Enzyme Source Ontology, BTO_0004518)
Set type: tissue
Association: protein-tissue associations from automated text-mining of biomedical literature
Measurement: association by text-mining

Genes (108):
- WNT7A (Wnt family member 7A)
- ESR1 (estrogen receptor 1)
- CSTL1 (cystatin like 1)
- PGR (progesterone receptor)
- FOXA2 (forkhead box A2)
- WNT16 (Wnt family member 16)
- LGR4 (leucine rich repeat containing G protein-coupled receptor 4)
- RPL9 (ribosomal protein L9)
- SPP1 (secreted phosphoprotein 1)
- HOXA13 (homeobox A13)
- SPRR2A (small proline rich protein 2A)
- PUM1 (pumilio RNA binding family member 1)
- ROR2 (ROR family WNT receptor 2)
- IFI30 (IFI30 lysosomal thiol reductase)
- OXTR (oxytocin receptor)
- PAEP (progestagen associated endometrial protein)
- RSAD2 (radical S-adenosyl methionine domain containing 2)
- PRLR (prolactin receptor)
- CSH1 (chorionic somatomammotropin hormone 1)
- CTSL (cathepsin L)
- CSH2 (chorionic somatomammotropin hormone 2)
- SCGB3A2 (secretoglobin family 3A member 2)
- RBMS2 (RNA binding motif single stranded interacting protein 2)
- CLDN14 (claudin 14)
- SCGB3A1 (secretoglobin family 3A member 1)
- CUBN (cubilin)
- ACP3 (acid phosphatase 3)
- WNT5A (Wnt family member 5A)
- IHH (Indian hedgehog signaling molecule)
- IFI27 (interferon alpha inducible protein 27)
- MUC1 (mucin 1, cell surface associated)
- LRP2 (LDL receptor related protein 2)
- GLYCAM1 (glycosylation dependent cell adhesion molecule 1 (pseudogene))
- SPAG11A (sperm associated antigen 11A)
- GRP (gastrin releasing peptide)
- FGFR2 (fibroblast growth factor receptor 2)
- AKR1C3 (aldo-keto reductase family 1 member C3)
- SPAG11B (sperm associated antigen 11B)
- STC1 (stanniocalcin 1)
- WNT8B (Wnt family member 8B)
- FZD10 (frizzled class receptor 10)
- HHIP (hedgehog interacting protein)
- AQP5 (aquaporin 5)
- IFITM3 (interferon induced transmembrane protein 3)
- TGFB3 (transforming growth factor beta 3)
- PTGS2 (prostaglandin-endoperoxide synthase 2)
- FZD6 (frizzled class receptor 6)
- MCL1 (MCL1 apoptosis regulator, BCL2 family member)
- AQP3 (aquaporin 3 (Gill blood group))
- MSX1 (msh homeobox 1)
- SMO (smoothened, frizzled class receptor)
- DSC2 (desmocollin 2)
- HOXA11 (homeobox A11)
- FGF7 (fibroblast growth factor 7)
- CLU (clusterin)
- IFIT1 (interferon induced protein with tetratricopeptide repeats 1)
- MKI67 (marker of proliferation Ki-67)
- WNT3 (Wnt family member 3)
- EBAG9 (estrogen receptor binding site associated antigen 9)
- MATN1 (matrilin 1)
- TGFB2 (transforming growth factor beta 2)
- FGF10 (fibroblast growth factor 10)
- AREG (amphiregulin)
- ITIH4 (inter-alpha-trypsin inhibitor heavy chain 4)
- TTPA (alpha tocopherol transfer protein)
- POSTN (periostin)
- PAF1 (PAF1 component of Paf1/RNA polymerase II complex)
- ALDH1A2 (aldehyde dehydrogenase 1 family member A2)
- PCNA (proliferating cell nuclear antigen)
- INHA (inhibin subunit alpha)
- DKK1 (dickkopf Wnt signaling pathway inhibitor 1)
- HEXD (hexosaminidase D)
- AMHR2 (anti-Mullerian hormone receptor type 2)
- DSC3 (desmocollin 3)
- ACP2 (acid phosphatase 2, lysosomal)
- SDF4 (stromal cell derived factor 4)
- AQP8 (aquaporin 8)
- PRL (prolactin)
- CTNNB1 (catenin beta 1)
- LTF (lactotransferrin)
- RBMS1 (RNA binding motif single stranded interacting protein 1)
- IGFBP2 (insulin like growth factor binding protein 2)
- ACVR2A (activin A receptor type 2A)
- LIF (LIF interleukin 6 family cytokine)
- PGF (placental growth factor)
- ACVR1B (activin A receptor type 1B)
- EMX2 (empty spiracles homeobox 2)
- CD79A (CD79a molecule)
- DVL1 (dishevelled segment polarity protein 1)
- COL3A1 (collagen type III alpha 1 chain)
- WNT11 (Wnt family member 11)
- WNT2 (Wnt family member 2)
- MIF (macrophage migration inhibitory factor)
- EREG (epiregulin)
- HOXA10 (homeobox A10)
- IFNAR2 (interferon alpha and beta receptor subunit 2)
- LGALS1 (galectin 1)
- MMP7 (matrix metallopeptidase 7)
- CYP26A1 (cytochrome P450 family 26 subfamily A member 1)
- TJP2 (tight junction protein 2)
- CA2 (carbonic anhydrase 2)
- S100G (S100 calcium binding protein G)
- CST3 (cystatin C)
- STAT2 (signal transducer and activator of transcription 2)
- IGFBP1 (insulin like growth factor binding protein 1)
- VIPR1 (vasoactive intestinal peptide receptor 1)
- IGF1R (insulin like growth factor 1 receptor)
- HPGD (15-hydroxyprostaglandin dehydrogenase)
